Synaptic term: synapse
Species: Homo sapiens
Database: SynGO
GO term: GO:0045202

Annotated genes (235):
- ABLIM3: PMID 20709423 (intacttissue, wffluo, antibody)
- ACTBL2: PMID 24413018 (intacttissue, msms, generic, none)
- ACTC1: PMID 24413018 (intacttissue, msms, generic, none)
- ADORA2B (adenosine A2b receptor): PMID 25704806 (intacttissue, wffluo, antibody)
- ADORA3: PMID 24754634 (intacttissue, confocal, antibody)
- AGRN: PMID 16635246 (intacttissue, msms, generic, none)
- AKR1A1: PMID 16635246 (intacttissue, msms, generic, none)
- AP2B1: PMID 25211037 (intacttissue, msms, generic, none)
- AP2M1: PMID 25211037 (intacttissue, msms, generic, none)
- AP2S1: PMID 25211037 (intacttissue, msms, generic, none)
- APOA4: PMID 15169875 (intacttissue, msms, generic, antibody)
- ARFGAP1: PMID 22423108 (intacttissue, wb, generic, antibody)
- ARHGDIA: PMID 24876496 (intacttissue, msms, generic, none)
- ARPC2: PMID 24413018 (intacttissue, msms, generic, none)
- ARPC5L: PMID 24413018 (intacttissue, msms, generic, none)
- ATP8A1 (ATPase phospholipid transporting 8A1): PMID 27287255 (intacttissue, em, antibody)
- AXIN1 (axin 1): PMID 15228590 (cultneuron, confocal, antibody)
- BCAS1: PMID 12427555 (intacttissue, wb, generic, antibody)
- BIN1: PMID 24534009 (intacttissue, msms, generic, none)
- CALB2: PMID 7790883 (intacttissue, wb, generic, radioimmunoassay, antibody)
- CAPRIN1: PMID 16452087 (intacttissue, msms, generic, none)
- CDH10: PMID 28957665 (cultneuron, confocal, overexpression)
- CDH11: PMID 10860580 (cultneuron, wffluo, antibody)
- CDH13: PMID 26460479 (cultneuron, confocal, antibody)
- CDH23 (cadherin related 23): PMID 19756182 (intacttissue, confocal, wffluo, antibody)
- CDH6: PMID 28957665 (cultneuron, confocal, overexpression)
- CDH9: PMID 28957665 (cultneuron, confocal, overexpression)
- CLU: PMID 16452087 (intacttissue, msms, generic, none)
- CORO1A: PMID 24667537 (cultneuron, confocal, antibody)
- CYFIP2: PMID 11438699 (intacttissue, wb, generic, antibody)
- DPYSL3: PMID 15169875 (intacttissue, msms, generic, antibody)
- DVL3: PMID 16501258 (intacttissue, confocal, antibody)
- EEF1A2: PMID 16452087 (intacttissue, msms, generic, none)
- EEF1D: PMID 18056256 (intacttissue, msms, generic, none)
- EEF2: PMID 16452087 (intacttissue, msms, generic, none)
- EIF1AX;EIF1AY: PMID 25211037 (intacttissue, msms, generic, none)
- EIF2S1: PMID 16452087 (intacttissue, msms, generic, none); PMID 25211037 (intacttissue, msms, generic, none)
- EIF2S2: PMID 25211037 (intacttissue, msms, generic, none)
- EIF2S3: PMID 25211037 (intacttissue, msms, generic, none)
- EIF3B: PMID 16452087 (intacttissue, msms, generic, none); PMID 25211037 (intacttissue, msms, generic, none)
- EIF3D: PMID 25211037 (intacttissue, msms, generic, none)
- EIF3F (eukaryotic translation initiation factor 3 subunit F): PMID 25211037 (intacttissue, msms, generic, none)
- EIF3I: PMID 25211037 (intacttissue, msms, generic, none)
- EIF3L: PMID 25211037 (intacttissue, msms, generic, none)
- EIF4G3 (eukaryotic translation initiation factor 4 gamma 3): PMID 25211037 (intacttissue, msms, generic, none)
- EIF5: PMID 25211037 (intacttissue, msms, generic, none)
- EIF5A: PMID 14532281 (intacttissue, msms, generic, none); PMID 25211037 (intacttissue, msms, generic, none)
- EIF5B: PMID 25211037 (intacttissue, msms, generic, none)
- EIF6: PMID 25211037 (intacttissue, msms, generic, none)
- ELAVL2: PMID 28252024 (intacttissue, msms, generic, none)
- EPS15: PMID 25023288 (cultneuron, confocal, antibody)
- FBXL20: PMID 17803915 (intacttissue, cultneuron, confocal, wb, generic, antibody)
- FGA (fibrinogen alpha chain): PMID 16452087 (intacttissue, msms, generic, none)
- FGB: PMID 16452087 (intacttissue, msms, generic, none)
- FGG (fibrinogen gamma chain): PMID 16452087 (intacttissue, msms, generic, none)
- FKBP1A: PMID 24534009 (intacttissue, msms, generic, none)
- FLOT1 (flotillin 1): PMID 20669324 (cultneuron, confocal, antibody)
- FLOT2: PMID 21797867 (intacttissue, wb, msms, generic, antibody)
- FUBP1: PMID 16452087 (intacttissue, msms, generic, none)
- FZD4: PMID 16501258 (intacttissue, confocal, antibody)
- FZD5: PMID 20530549 (intacttissue, cultneuron, confocal, wb, generic, antibody)
- GABRA3: PMID 22539847 (intacttissue, confocal, antibody)
- GDI2: PMID 24876496 (intacttissue, msms, generic, none)
- GPC1: PMID 16452087 (intacttissue, msms, generic, none)
- GPC4: PMID 16452087 (intacttissue, msms, generic, none)
- GPC6: PMID 16452087 (intacttissue, msms, generic, none)
- GRN: PMID 24046442 (cultneuron, confocal, antibody)
- HABP4: PMID 25211037 (intacttissue, msms, generic, none)
- HAPLN1: PMID 24534009 (intacttissue, msms, generic, none)
- HNRNPA0: PMID 25211037 (intacttissue, msms, generic, none)
- HNRNPA1: PMID 25211037 (intacttissue, msms, generic, none)
- HNRNPD: PMID 16452087 (intacttissue, msms, generic, none)
- HNRNPDL: PMID 25211037 (intacttissue, msms, generic, none)
- HNRNPF: PMID 25211037 (intacttissue, msms, generic, none)
- HNRNPL: PMID 25211037 (intacttissue, msms, generic, none)
- HNRNPLL: PMID 25211037 (intacttissue, msms, generic, none)
- HNRNPM: PMID 25211037 (intacttissue, msms, generic, none)
- HNRNPUL1: PMID 25211037 (intacttissue, msms, generic, none)
- HNRNPUL2: PMID 25211037 (intacttissue, msms, generic, none)
- IL1RAP: PMID 22357843 (cultneuron, confocal, overexpression)
- LIN7A: PMID 10341223 (intacttissue, wb, generic, antibody)
- LIN7C: PMID 10362251 (cultneuron, confocal, antibody); PMID 16186258 (cultneuron, confocal, antibody)
- LRRTM4: PMID 31974009 (intacttissue, confocal, generic, antibody)
- MADD: PMID 9852129 (intacttissue, cultneuron, confocal, wb, generic, antibody)
- MAGI3: PMID 20219992 (intacttissue, confocal, antibody)
- MAP1LC3A: PMID 21797867 (intacttissue, msms, generic, none); PMID 15095872 (cultneuron, confocal, wb, antibody)
- MRPL55: PMID 25211037 (intacttissue, msms, generic, none)
- NAPG: PMID 11718992 (intacttissue, wb, generic, antibody)
- NCAN: PMID 16507876 (intacttissue, msms, generic, none)
- NRG3: PMID 33320083 (intacttissue, confocal, overexpression, antibody)
- NUFIP1: PMID 12941608 (intacttissue, em, wb, generic, antibody)
- OGT (O-linked N-acetylglucosamine (GlcNAc) transferase): PMID 28143929 (cultneuron, cellfree, confocal, wb, generic, antibody)
- PABPC1: PMID 28252024 (intacttissue, msms, antibody); PMID 16452087 (intacttissue, msms, generic, none)
- PAK5: PMID 24474471 (intacttissue, wb, generic, antibody)
- PCDH8: PMID 10383464 (cultneuron, confocal, antibody)
- PHB1 (prohibitin 1): PMID 18504422 (cultneuron, confocal, antibody)
- PLCXD3: PMID 24413018 (intacttissue, msms, generic, none)
- PLD1: PMID 11752468 (intacttissue, wb, generic, antibody)
- PPA2: PMID 25211037 (intacttissue, msms, generic, none)
- PPFIA2: PMID 21618221 (cultneuron, confocal, antibody)
- PPFIA3: PMID 21618221 (cultneuron, confocal, antibody)
- PPFIA4: PMID 21618221 (cultneuron, confocal, antibody)
- PPM1H: PMID 24413018 (intacttissue, msms, generic, none)
- PPP2CA: PMID 16420440 (intacttissue, wb, generic, antibody)
- PPP2R1A: PMID 24413018 (intacttissue, msms, generic, none); PMID 16452087 (intacttissue, msms, generic, none)
- PPP2R1B: PMID 24413018 (intacttissue, msms, generic, none)
- PPP2R2A: PMID 24413018 (intacttissue, msms, generic, antibody)
- PPP3CA: PMID 1313851 (intacttissue, wb, generic, antibody)
- PPP3CB: PMID 1313851 (intacttissue, wb, generic, antibody)
- PPP3R1: PMID 24413018 (intacttissue, msms, generic, none)
- PRKAR1A: PMID 24413018 (intacttissue, msms, generic, none)
- PRKAR1B (protein kinase cAMP-dependent type I regulatory subunit beta): PMID 24413018 (intacttissue, msms, generic, none)
- PRKAR2A (protein kinase cAMP-dependent type II regulatory subunit alpha): PMID 24413018 (intacttissue, msms, generic, none)
- PTPRZ1: PMID 16452087 (intacttissue, msms, generic, none)
- PURG: PMID 25211037 (intacttissue, msms, generic, none)
- QKI: PMID 16452087 (intacttissue, msms, generic, none)
- RAB18: PMID 24876496 (intacttissue, msms, generic, none)
- RAB1B: PMID 24876496 (intacttissue, msms, generic, none)
- RAB21: PMID 24876496 (intacttissue, msms, generic, none)
- RAB8A: PMID 24876496 (intacttissue, msms, generic, none)
- RABAC1: PMID 10707984 (intacttissue, cultneuron, wffluo, wb, generic, antibody)
- RANBP6: PMID 25211037 (intacttissue, msms, generic, none)
- RAP2A (RAP2A, member of RAS oncogene family): PMID 20159449 (intacttissue, wb, generic, antibody)
- RELA: PMID 8297787 (intacttissue, wb, generic, antagonist, antibody)
- RELB: PMID 22514330 (intacttissue, wb, generic, antibody)
- RHEB: PMID 25211037 (intacttissue, msms, generic, none)
- RHOB (ras homolog family member B): PMID 10713089 (intacttissue, wb, generic, antibody)
- RIMS4: PMID 23303958 (intacttissue, cultneuron, confocal, wb, generic, antibody)
- RPL10: PMID 16452087 (intacttissue, msms, generic, none)
- RPL10A: PMID 16452087 (intacttissue, msms, generic, none)
- RPL11: PMID 15020595 (intacttissue, msms, generic, none)
- RPL12: PMID 25211037 (intacttissue, msms, generic, none)
- RPL13: PMID 25211037 (intacttissue, msms, generic, none)
- RPL13A (ribosomal protein L13a): PMID 25211037 (intacttissue, msms, generic, none)
- RPL14: PMID 25211037 (intacttissue, msms, generic, none)
- RPL15: PMID 25211037 (intacttissue, msms, generic, none)
- RPL17 (ribosomal protein L17): PMID 16452087 (intacttissue, msms, generic, none); PMID 25211037 (intacttissue, msms, generic, none)
- RPL18 (ribosomal protein L18): PMID 15020595 (intacttissue, msms, generic, none)
- RPL18A: PMID 16507876 (intacttissue, msms, generic, none)
- RPL19: PMID 16452087 (intacttissue, msms, generic, none)
- RPL21: PMID 25211037 (intacttissue, msms, generic, none)
- RPL22: PMID 25211037 (intacttissue, em, wffluo, none)
- RPL23: PMID 25211037 (intacttissue, msms, generic, none)
- RPL23A (ribosomal protein L23a): PMID 25211037 (intacttissue, msms, generic, none)
- RPL24: PMID 16452087 (intacttissue, msms, generic, none); PMID 25211037 (intacttissue, msms, generic, none)
- RPL26: PMID 25211037 (intacttissue, msms, generic, none)
- RPL27: PMID 25211037 (intacttissue, msms, generic, none)
- RPL27A: PMID 25211037 (intacttissue, msms, generic, none)
- RPL28: PMID 25211037 (intacttissue, msms, generic, none)
- RPL29: PMID 16452087 (intacttissue, msms, generic, none)
- RPL3: PMID 14720225 (intacttissue, msms, generic, none)
- RPL30: PMID 25211037 (intacttissue, msms, generic, none)
- RPL31 (ribosomal protein L31): PMID 16452087 (intacttissue, msms, generic, none)
- RPL32 (ribosomal protein L32): PMID 25211037 (intacttissue, msms, generic, none)
- RPL34: PMID 23071613 (intacttissue, msms, generic, none)
- RPL35 (ribosomal protein L35): PMID 25211037 (intacttissue, msms, generic, none)
- RPL35A: PMID 25211037 (intacttissue, msms, generic, none)
- RPL36: PMID 16452087 (intacttissue, msms, generic, none)
- RPL36A: PMID 25211037 (intacttissue, msms, generic, none)
- RPL37: PMID 16452087 (intacttissue, msms, generic, none)
- RPL37A: PMID 25211037 (intacttissue, msms, generic, none)
- RPL38: PMID 16452087 (intacttissue, msms, generic, none); PMID 25211037 (intacttissue, msms, generic, none)
- RPL5: PMID 16635246 (intacttissue, msms, generic, none)
- RPL6: PMID 16635246 (intacttissue, msms, generic, none)
- RPL7: PMID 16452087 (intacttissue, msms, generic, none)
- RPL7A: PMID 16452087 (intacttissue, msms, generic, none)
- RPL8: PMID 16452087 (intacttissue, msms, generic, none); PMID 16452087 (intacttissue, msms, generic, none); PMID 23071613 (intacttissue, msms, generic, none)
- RPL9 (ribosomal protein L9): PMID 16452087 (intacttissue, msms, generic, none)
- RPLP0: PMID 14532281 (intacttissue, msms, generic, none); PMID 25211037 (intacttissue, msms, generic, none)
- RPLP1: PMID 25211037 (intacttissue, msms, generic, none)
- RPLP2: PMID 16452087 (intacttissue, msms, generic, none)
- RPS10: PMID 25211037 (intacttissue, msms, generic, none)
- RPS11: PMID 25211037 (intacttissue, msms, generic, none)
- RPS12 (ribosomal protein S12): PMID 25211037 (intacttissue, msms, generic, none)
- RPS13: PMID 15020595 (intacttissue, msms, generic, none); PMID 15020595 (intacttissue, msms, generic, none); PMID 15020595 (intacttissue, msms, generic, none)
- RPS14: PMID 25211037 (intacttissue, msms, generic, none)
- RPS15: PMID 15020595 (intacttissue, msms, generic, none)
- RPS15A: PMID 25211037 (intacttissue, msms, generic, none)
- RPS16 (ribosomal protein S16): PMID 25211037 (intacttissue, msms, generic, none)
- RPS17: PMID 16452087 (intacttissue, msms, generic, none)
- RPS18: PMID 16452087 (intacttissue, msms, generic, none)
- RPS19: PMID 16452087 (intacttissue, msms, generic, none)
- RPS2: PMID 16452087 (intacttissue, msms, generic, none)
- RPS20 (ribosomal protein S20): PMID 16452087 (intacttissue, msms, generic, none)
- RPS21: PMID 16452087 (intacttissue, msms, generic, none)
- RPS23: PMID 16452087 (intacttissue, msms, generic, none)
- RPS24 (ribosomal protein S24): PMID 25211037 (intacttissue, msms, generic, none)
- RPS25: PMID 16452087 (intacttissue, msms, generic, none)
- RPS26: PMID 25211037 (intacttissue, msms, generic, none)
- RPS27: PMID 23071613 (intacttissue, msms, generic, none); PMID 23071613 (intacttissue, msms, generic, none)
- RPS27A: PMID 25211037 (intacttissue, msms, generic, none)
- RPS28 (ribosomal protein S28): PMID 25211037 (intacttissue, msms, generic, none)
- RPS3: PMID 16635246 (intacttissue, msms, generic, none)
- RPS3A: PMID 16635246 (intacttissue, msms, generic, none)
- RPS4X: PMID 16635246 (intacttissue, msms, generic, none)
- RPS5: PMID 25211037 (intacttissue, msms, generic, none)
- RPS6KA1: PMID 25211037 (intacttissue, msms, generic, none)
- RPS6KA4: PMID 25211037 (intacttissue, msms, generic, none)
- RPS6KA6: PMID 25211037 (intacttissue, msms, generic, none)
- RPS6KB1: PMID 12711090 (intacttissue, wb, generic, antibody)
- RPS7: PMID 16452087 (intacttissue, msms, generic, none)
- RPS9: PMID 16452087 (intacttissue, msms, generic, none)
- RPSA: PMID 18056256 (intacttissue, msms, generic, none)
- RTN3: PMID 16452087 (intacttissue, msms, generic, none)
- SH3GL1: PMID 11518713 (intacttissue, cultneuron, confocal, antibody)
- SH3GL2 (SH3 domain containing GRB2 like 2, endophilin A1): PMID 11518713 (intacttissue, cultneuron, confocal, antibody)
- SLC16A1: PMID 15572359 (intacttissue, msms, generic, none)
- SLC18A1: PMID 23201251 (intacttissue, wffluo, generic, antibody)
- SLC3A2: PMID 24534009 (intacttissue, msms, generic, none)
- SLC6A11: PMID 24534009 (intacttissue, msms, generic, none)
- SNX14: PMID 24859318 (cultneuron, confocal, antibody)
- SPARC: PMID 16507876 (intacttissue, msms, generic, none)
- STX2: PMID 17110340 (intacttissue, cellfree, wb, generic, antibody)
- TBC1D24: PMID 21458671 (intacttissue, confocal, knockout, antibody)
- TDRD1: PMID 25211037 (intacttissue, msms, generic, none)
- TDRD5: PMID 25211037 (intacttissue, msms, generic, none)
- TDRD6: PMID 25211037 (intacttissue, msms, generic, none)
- TPD52: PMID 24413018 (intacttissue, cultneuron, wffluo, wb, msms, generic, antibody)
- TSC2: PMID 16452087 (intacttissue, msms, generic, none); PMID 25211037 (intacttissue, msms, generic, none)
- TTYH1: PMID 16635246 (intacttissue, msms, generic, none)
- TUFM: PMID 14532281 (intacttissue, msms, generic, none)
- UBA52 (ubiquitin A-52 residue ribosomal protein fusion product 1): PMID 16452087 (intacttissue, msms, generic, none)
- USP46: PMID 26077708 (intacttissue, cultneuron, wffluo, wb, generic, antibody)
- VCAN: PMID 16507876 (intacttissue, msms, generic, none)
- VCP: PMID 24534009 (intacttissue, msms, generic, none); PMID 16635246 (intacttissue, msms, generic, none)
- VCPIP1: PMID 16452087 (intacttissue, msms, generic, none)
- VGF: PMID 14720225 (intacttissue, msms, generic, none)
- WASF2: PMID 28252024 (intacttissue, msms, generic, none)
- WNT3A: PMID 16501258 (intacttissue, confocal, antibody)
- YBX1: PMID 25211037 (intacttissue, msms, generic, none)
- YBX3: PMID 25211037 (intacttissue, msms, generic, none)
- YWHAE: PMID 7964746 (intacttissue, wb, generic, antibody)
- YWHAG: PMID 7964746 (intacttissue, wb, generic, antibody)
- YWHAH: PMID 7964746 (intacttissue, wb, generic, antibody)
- YWHAQ: PMID 22911758 (intacttissue, wb, generic, antibody)
